Disease: orofacial cleft 11
Species: Homo sapiens
Database: Alliance of Genome Resources disease annotations
Description: An orofacial cleft that has material basis in heterozygous mutation in the BMP4 gene on chromosome 14q22.
Identifier: DOID:0080404
Synonyms: nonsyndromic cleft lip with or without cleft palate 11; OFC11
Parent terms: is a orofacial cleft; is a cleft lip
Evidence codes: IAGP association of genotype and phenotype

Associated genes (1):
- BMP4 (bone morphogenetic protein 4): implicated, IAGP
